Gene list: GOBP_INTRACELLULAR_PHOSPHATE_ION_HOMEOSTASIS
Species: Homo sapiens
Database: MSigDB 2026.2.Hs, GO biological process
Description: intracellular phosphate ion homeostasis
Exact source: GO:0030643

Members (7):
- ABCC6 (ATP binding cassette subfamily C member 6)
- ENPP1 (ectonucleotide pyrophosphatase/phosphodiesterase 1)
- GCM2 (GCM transcription factor 2)
- SLC34A1 (solute carrier family 34 member 1)
- SLC34A2 (solute carrier family 34 member 2)
- SLC34A3 (solute carrier family 34 member 3)
- XPR1 (xenotropic and polytropic retrovirus receptor 1)
